# primary autosomal recessive microcephaly 23

Organism: Homo sapiens
Source: Rat Genome Database disease ontology annotations
Evidence codes: IAGP association of genotype and phenotype

A primary autosomal recessive microcephaly that has material basis in homozygous mutation in the NCAPH gene on chromosome 2q11.

Genes annotated directly (1):
- NCAPH (non-SMC condensin I complex subunit H): IAGP from ClinVar; IAGP from OMIM; IAGP from ClinVar PMID:25741868

Identifier: DOID:0051034
Synonyms: MCPH23
Parent terms: is a autosomal recessive primary microcephaly
